DDX60 (Homo sapiens): relations recorded in MSigDB transcription factor motif sets

DDX60 has its expression controlled by IRF1; IRF7; STAT1; STAT2.